# Cl-HIBO

Organism: Homo sapiens
Source: Probes & Drugs

Targets (13):
- GRIK3 (glutamate ionotropic receptor kainate type subunit 3): cellular pActivity 4.04
- GRIN3A (glutamate ionotropic receptor NMDA type subunit 3A): biochemical pActivity 4.75
- GRIA3 (glutamate ionotropic receptor AMPA type subunit 3): cellular pActivity 4.56
- GRIN1 (glutamate ionotropic receptor NMDA type subunit 1): biochemical pActivity 4.75
- GRIA1 (glutamate ionotropic receptor AMPA type subunit 1): biochemical pActivity 5.39; cellular pActivity 6.11
- GRIN3B (glutamate ionotropic receptor NMDA type subunit 3B): biochemical pActivity 4.75
- GRIA2 (glutamate ionotropic receptor AMPA type subunit 2): biochemical pActivity 5.77; cellular pActivity 6.1
- GRIA4 (glutamate ionotropic receptor AMPA type subunit 4): cellular pActivity 4.92
- GRIN2D (glutamate ionotropic receptor NMDA type subunit 2D): biochemical pActivity 4.75
- GRIN2A (glutamate ionotropic receptor NMDA type subunit 2A): biochemical pActivity 4.75
- GRIN2C (glutamate ionotropic receptor NMDA type subunit 2C): biochemical pActivity 4.75
- GRIN2B (glutamate ionotropic receptor NMDA type subunit 2B): biochemical pActivity 4.75
- GRIK1 (glutamate ionotropic receptor kainate type subunit 1): cellular pActivity 5.17
